formyl peptide receptor mediated neutrophil response (M11.2)
Homo sapiens, Blood transcription modules (Li and others, 2014)

Genes (10):
IGSF6 SLC11A1 NCF1C NCF2 SECTM1 FCGR2A PAK1 FPR1 CAMK1 PILRA
